Disease: root caries
Species: Homo sapiens
Database: Rat Genome Database disease ontology annotations
Description: Dental caries involving the tooth root, cementum, or cervical area of the tooth.
Identifier: DOID:14089
Synonyms: cementum caries; Cervical Caries; Cervical Cary; dental caries of root surface
Parent terms: is a dental caries
Evidence codes: IEP expression pattern

Genes annotated directly (1):
- ALB (albumin): susceptibility, IEP PMID:17959907
